# CCDC88C

Organism: Homo sapiens
Source: Harmonizome dataset Pathway Commons Protein-Protein Interactions
Set type: interacting protein
Association: protein-protein associations from low-throughput or high-throughput protein-protein interaction data
Measurement: association by data aggregation

coiled-coil domain containing 88C. This gene encodes a ubiquitously expressed coiled-coil domain-containing protein that interacts with the dishevelled protein and is a negative regulator of the Wnt signalling pathway. The protein encoded by this gene has a PDZ-domain binding motif in its C-terminus with which it interacts with the dishevelled protein. Dishevelled is a scaffold protein involved in the regulation of the Wnt signaling pathway. The Wnt signaling pathway plays an important role in embryonic development, tissue maintenance, and cancer progression. Mutations in this gene cause autosomal recessive, primary non-syndromic congenital hydrocephalus; a condition characterized by excessive accumulation of cerebrospinal fluid in the ventricles of the brain. [provided by RefSeq, Jan 2013] (NCBI Entrez Gene Database, 440193)

Genes (413):
A1CF, ACLY, AHNAK, AIMP1, AIMP2, ALKBH5, ALMS1, ALYREF, AMER1, AMOTL1, AMOTL2, ANAPC1, ANAPC5, ANXA2, APC, API5, APP, ATAD3A, ATP5F1C, ATP5PB, AUH, BAG2, BAG3, BAG5, BUD23,
BUD31, C19orf53, C1QBP, CALD1, CAMSAP3, CAPRIN1, CAVIN1, CCDC77, CDC42, CELF1, CEP192, CEP295, CEP72, CEP85, CEP89, CHCHD1, CIRBP, CKAP4, CKAP5, CNTROB, COL17A1, COLGALT1, CPSF2, CPSF6, CPSF7,
CPT1A, CRYBG1, CSDE1, CSTF2, CSTF3, CTNNB1, CTNND1, DAP3, DARS1, DARS2, DAZAP1, DDX1, DDX17, DDX18, DDX21, DDX3X, DDX46, DDX47, DDX5, DDX50, DDX54, DDX6, DHX15, DHX16, DHX9,
DIS3, DUS3L, DVL1, EEF1E1, EFTUD2, EHHADH, EIF3A, EIF3B, EIF3C, EIF3D, EIF3E, EIF3F, EIF3G, EIF3H, EIF3I, EIF3K, EIF3L, EIF3M, EIF4B, EIF4G1, EIF4H, ELAVL1, EMG1, ENTR1, EPRS1,
ERC1, ERH, EWSR1, EXOSC4, EXOSC5, EXOSC7, EXOSC9, FASTKD2, FBL, FGFBP1, FMR1, FUBP1, FUBP3, FUS, FXR1, G3BP1, G3BP2, GEMIN5, GTF2I, GTPBP10, GVINP1, H1-10, H1-2, H1-4, H1-5,
HDLBP, HNRNPA0, HNRNPA1, HNRNPA2B1, HNRNPA3, HNRNPAB, HNRNPD, HNRNPDL, HNRNPF, HNRNPH1, HNRNPH3, HNRNPK, HNRNPL, HNRNPLL, HNRNPM, HNRNPR, HNRNPU, HNRNPUL2, HSD17B4, HSPA1B, HSPA8, HSPA9, HTATSF1, IARS1, IFI16,
IGF2BP1, IGF2BP2, IGF2BP3, ILF2, ILF3, INTS3, IQGAP1, ITSN2, KARS1, KCTD12, KHDRBS1, KHSRP, KPNB1, LAD1, LARP4, LARS1, LATS2, LDHA, LDHB, LIG3, LRPPRC, LRRC59, LSM14A, LSM2, LSM3,
LSM6, LSM7, LYZ, LZTS2, MAP4, MAPK8, MARK2, MARS1, MATR3, MCM3, MCM5, MED1, MGME1, MIA3, MOGS, MPDZ, MPG, MPHOSPH9, MRM1, MRPS11, MRPS14, MRPS18B, MRPS18C, MRPS2, MRPS23,
MRPS27, MRPS28, MRPS31, MRPS34, MRPS35, MRPS9, MSH2, MTDH, MTHFD1, MTREX, NAA38, NINL, NOA1, NONO, NOP14, NOP53, NOTCH1, NOTCH2, NPM1, NSUN2, NUCLEOLIN, NUDT21, NUP160, NUSAP1, NXF1,
OFD1, PABPN1, PALS1, PARD3, PARP1, PATJ, PCBP1, PCBP2, PCM1, PECR, PEG10, PHLDB2, PKM, PKP3, PKP4, PLEC, PNO1, POLD1, POLD3, POLDIP3, POLR1C, POLR2A, POLR2B, POLR2C, POLR2E,
POLR2H, POLR2I, POLR3C, POLRMT, PPFIA1, PPFIBP1, PPIL4, PPP1CA, PPP1R10, PRKDC, PRPF19, PRPF4, PRRC2C, PSPC1, PTBP1, PTCD3, PUF60, QARS, RANBP2, RARS1, RARS2, RASAL2, RBM14, RBM15, RBM19,
RBM27, RBM3, RBM39, RBMX, RECQL, RFC1, RFC2, RNASEH1, RNMT, RPL17, RPL19, RPL22, RPL23, RPL23A, RPL24, RPL26, RPL27A, RPL31, RPL32, RPL35, RPL36A, RPL38, RPL5, RPL7A, RPL8,
RPP38, RPS10, RPS11, RPS12, RPS13, RPS14, RPS15A, RPS17, RPS18, RPS2, RPS23, RPS24, RPS25, RPS26, RPS27, RPS28, RPS29, RPS3, RPS3A, RPS4X, RPS4Y2, RPS6, RPS7, RPS8, RPS9,
RRP12, RSL1D1, RTCB, RTRAF, S100A10, SAFB2, SART1, SEC16A, SEPTIN2, SEPTIN9, SERBP1, SF3A1, SF3A2, SF3A3, SF3B1, SF3B2, SF3B3, SF3B5, SFPQ, SGPL1, SHMT2, SIPA1L1, SIPA1L3, SLC25A3, SLIRP,
SMARCAL1, SMURF1, SND1, SNRNP200, SNRPA1, SNRPB2, SNRPD1, SNRPD2, SNRPD3, SOX15, SPATS2L, SREK1, SRP14, SRP9, SRPRB, SRSF11, SRSF2, SRSF3, SRSF4, SRSF5, SRSF6, STRAP, STXBP4, SUB1, SUPT5H,
SYNCRIP, TAF15, TANC2, TARDBP, TCHP, TFAM, TFB2M, THRAP3, TNRC6B, TOX4, TP53, TRA2B, TRIM25, TRIM27, TRIM28, TRIM29, TRIM37, TRMT112, TRMT6, TRMT61A, TSLIG3B, TUFM, U2AF2, U2SURP, UBC,
USP10, USP39, USP54, XRCC1, XRCC5, XRCC6, XRN2, YARS2, YTHDF1, YTHDF2, YTHDF3, ZC2HC1A, ZC3H15

Link: http://www.ncbi.nlm.nih.gov/gene/440193
